GO term: embryonic hindlimb morphogenesis
Species: Danio rerio
Database: Gene Ontology annotations
Description: The process, occurring in the embryo, by which the anatomical structures of the hindlimbs are generated and organized. The hindlimbs are the posterior limbs of an animal.
Identifier: GO:0035116
Parent terms: is a embryonic limb morphogenesis; is a hindlimb morphogenesis
Aspect: biological process
Evidence codes: IMP mutant phenotype

Genes annotated directly (1):
- tbx4 (T-box transcription factor 4): acts upstream of or within, IMP PMID:26892237
